# dilated crypt of Lieberkuhn

Organism: Mus musculus
Source: Mouse Genome Informatics, Mammalian Phenotype annotations of single-gene genotypes

an expansion in the volume or area of the lumen of one or more of the crypts of Lieberkuhn

Genes whose perturbation gives this phenotype (1):
- Cftr (CF transmembrane conductance regulator): Cftr<tm1Cam>/Cftr<tm1Cam> PMID:7685652; Cftr<tm1Bay>/Cftr<tm1Bay> PMID:7505691; Cftr<tm3Hgu>/Cftr<tm3Hgu> PMID:8605891; 2 more

Identifier: MP:0014230
Synonyms: crypt of Lieberkuhn dilation; dilated crypts of Lieberkuhn
Parent terms: is a abnormal crypts of Lieberkuhn morphology
